GO term: phosphoprotein phosphatase activity
Species: Pseudomonas aeruginosa PAO1
Database: Gene Ontology annotations
Description: Catalysis of the reaction: a phosphoprotein + H2O = a protein + phosphate. Together with protein kinases, these enzymes control the state of phosphorylation of cellular proteins and thereby provide an important mechanism for regulating cellular activity.
Identifier: GO:0004721
Synonyms: phosphoprotein phosphohydrolase activity; protein phosphatase activity
Parent terms: is a phosphatase activity; is a catalytic activity, acting on a protein
Child terms with annotated genes: protein serine/threonine phosphatase activity (4); protein tyrosine phosphatase activity (2); protein histidine phosphatase activity (4)
Aspect: molecular function
Evidence codes: IBA biological aspect of ancestor; IEA electronic annotation

Genes annotated directly (1):
- phoR (two-component sensor PhoR): enables, IEA; IBA

Genes annotated directly: enables, IBA (9):
aceK, PA3462, retS, PA1769, rocS1, aruS, gacS, fliN, cheZ

Further genes annotated to more specific terms (9):
PA5364 stp1 cheY PA1782 ptpA PA1785 PA1616 pppA tpbA
